Organism: Homo sapiens
Source: Harmonizome dataset GO Molecular Function Annotations 2023
Set type: molecular function
Association: gene-molecular function associations from curated gene annotations
Measurement: association by literature curation

Genes (14):
HS2ST1, HS3ST1, HS3ST2, HS3ST3A1, HS3ST3B1, HS3ST4, HS3ST6, HS6ST1, HS6ST2, HS6ST3, NDST1, NDST2, NDST3, NDST4

Set: heparan sulfate sulfotransferase activity
Catalysis of the reaction: 3'-phosphoadenosine 5'-phosphosulfate + heparan sulfate = adenosine 3',5'-bisphosphate + sulfated heparan sulfate. (Gene Ontology, GO_0034483)
Link: http://amigo.geneontology.org/amigo/term/GO:0034483
